Organism: Rattus norvegicus
Source: Rat Genome Database disease ontology annotations
Evidence codes: ISO sequence orthology

Genes annotated directly (3):
- Gcdh (glutaryl-CoA dehydrogenase): ISO from ClinVar PMID:25741868
- Nf1 (neurofibromin 1): ISO from ClinVar PMID:25741868
- Sbds (Sbds, ribosome maturation factor): ISO from ClinVar PMID:25741868

Further genes annotated to more specific terms (3):
Etfa, Acadvl, Sugct

Disease: Glutaric Aciduria
Identifier: DOID:9009132
Synonyms: glutaric acidemia
Parent terms: is a amino acid metabolic disorder
Child terms with annotated genes: glutaric acidemia I (2); glutaric acidemia type 3 (2); Glutaric Aciduria 2 (1)
